ZNF852 (zinc finger protein 852)
Homo sapiens, ChEA3 tissue library, liver

Content: genes co-expressed with the factor in samples of this tissue

Co-expressed genes (300):
ZNF221, ZNF619, KIAA0586, ZNF597, FANCM, SETD2, STRN, ATAD2B, TAF2, CLASP2, PAXIP1, PBRM1, BRWD3, MED13, LEMD3, MAP3K4, AC096949.1, ZNF45, SH2D6, RNGTT, PIKFYVE, BIRC6, UBR1, ATR, NEMP2,
ZNF227, ZFP69, TBX20, CCDC38, USP45, BBS9, MED23, GOLGA5, ZNF2, HMGB1P14, LRBA, ZNF621, IDE, ALKBH8, ZNF780A, ZNF197, MLH1, TLK2, AC124914.3, RP11-188C12.2, ALG11, ZFP30, CCDC138, RNF169, RP11-286N22.8,
INMT-MINDY4, USP34, RAPGEF6, ZFP91-CNTF, NIPBL, USP9X, TMPPE, SCAF8, C9orf43, SHPRH, VCPIP1, ZBTB11, PACRGL, UBR2, ZNF407, ANKRD17, ZNF445, HACE1, RPS16P5, UTP15, GPATCH2L, ZNF35, TBC1D3P6, RYR1, RANBP2,
ACVR2B, CEP350, EYA3, ARPC4-TTLL3, VPS13A, RP11-274B21.1, RALGAPA1, TTC21B, ANKRD44, MICAL2, ZBTB49, RBM12B, OR14A16, HBS1L, FAM13B, RP11-332O19.2, FUBP1, MYCBP2, ZNF460, UBR5, PRR14L, COP1, FNIP1, STAG1, XRN1,
TOGARAM1, HSPA4, HECTD1, RP11-548K23.11, ZNF569, NAA15, KLHL11, ZNF678, CTD-2179L22.1, ZFYVE26, ZNF805, CNOT1, RP11-448N11.1, KDM4C, EIF1P7, DDX10, DMXL1, VPS50, ACAP2, ASIP, NPAT, EXOC5, VPS13B, BCLAF1, ARHGEF12,
CTD-2369P2.10, RC3H1, INTS8, N4BP2, RAD17P2, LTN1, MDN1, ZZZ3, BTBD18, TOP2B, PCF11, CPSF6, SETX, MED13L, QRSL1P3, AC008074.1, CHD8, ZNF451, TOP3A, RICTOR, CTC-287O8.1, PTAR1, AC002985.3, GIGYF2, REV3L,
SLCO1B7, CDK13, GOLGA4, USP37, BAZ1A, RP11-767N6.2, LATS1, CPSF2, ENTPD7, VPS13D, CTD-2583A14.10, KMT2C, RELCH, RP11-1070B7.3, DHX40P1, CTC-260E6.2, RP11-829H16.5, RP11-762I7.5, SPICE1, TRIP12, MKLN1, AP3B1, ARID2, TPP2, CHD9,
ERBIN, DDX3X, ZNF461, MGA, STK31, PHF3, TTLL11, TBC1D5, URB2, RP11-160A9.3, CTD-2010I16.1, RNF20, BRAF, OR52S1P, TAS2R30, PSMD10P1, ZNF235, TRIP11, SELENOI, TBCK, INVS, TRAPPC10, ERCC6L2, MTND3P8, NFX1,
RGPD8, UBE2CP1, SUMO2P8, PDS5B, ZNF236, RALGAPB, AC096921.2, DDX6, TASOR2, MIOS, RP11-99A14.1, UBR3, CCNT1, NUP153, NCOR1, ZNF510, NUP133, RIMBP3C, ZNF572, HAUS6, ABCA1, CBX5P1, SOCS4, TDRD3, HIPK1,
GTPBP10, RP11-288K12.1, KATNAL1, TENT2, RP11-176H8.1, HEATR1, MLANA, GTF2A1, RP13-1056D16.2, OMG, APC, RP11-723O4.6, ALMS1, MTATP6P11, FUBP3, TRIM33, CTD-2540L5.9, SLC44A1, ZNF225, ARFGEF2, NUP98, AREL1, ATP5PDP4, AP4E1, KIAA0825,
ZNF124, QKI, AHCTF1, PUS7, ECPAS, TSLIG2, INTS2, NAA25, OTUD6B, RP11-123N4.4, MTCO3P11, HIVEP1, GDAP2, ATM, CEP192, SLMAP, SPATA31G1, WRN, SIGLEC21P, CFAP69, NF1, VIRMA, ZFAND4, FERRY3, ANAPC1,
SBNO1, GGNBP1, SMCHD1, CEP295, KDM5A, BTAF1, BRD10, HEATR5B, RP11-330C7.3, OXNAD1, TGS1, PSME4, LRCH3, MASTL, PPEF2, CLDN20, VPS13C, RP11-526D8.11, DCAF1, PPWD1, OTUD4P1, USP25, ATP13A3, CHD1, UBR4
